Organism: Homo sapiens
Source: Enrichr library Rummagene signatures
Set type: gene sets mined from supplementary tables of open-access papers
Resource: https://rummagene.com/

Labelled up (80):
ADAM23, ANGPTL4, ANKRD1, ARHGEF19, ART4, ATG9B, AXIN2, BMP4, C1QTNF3, C2, CCN1, CD151, CEMIP2, CLDN4, COL1A2, CRCT1, CRELD1, CSF1, CSRP2, DTNB, EBPL, EDN1, EHD4, ELMO1, ERFE,
FAM20A, FJX1, FLYWCH2, GADD45G, GCNT2, GDNF, GFI1, GJA5, GLDC, HAS2, HHEX, HTRA3, IGF1, INSC, ITGB1, KCNAB1, MGLL, NCAM1, NDRG1, NID2, NT5E, NUAK1, PACS2, PAQR7, PCOLCE2,
PDLIM2, PITX2, PLAU, PLOD2, PODNL1, POP4, PRICKLE1, PSTPIP1, RASGRP3, RASL11B, RERG, RPP25, RUSC2, SDK1, SEMA5A, SORCS2, SP7, SPHK1, STARD5, TAL1, TBC1D2, TGFB2, TGFBI, TIMP3, TM4SF1,
TMEM86A, TSC22D1, TUFT1, UBE2F, ZBTB8B

Gene set: PMC5121332-ncomms13396-s3.xlsx-D4 Up Lmo2 Bound genes-Supplementary Data 2 4Dpi Lmo2-bound Genes That Upregualted At 4Dpi
Study: PMC5121332
